Organism: Xenopus laevis
Source: Alliance of Genome Resources disease annotations
Evidence codes: IEA electronic annotation

Associated genes (2):
- scn5a.S (sodium channel, voltage gated, type V alpha subunit S homeolog): implicated via orthology, IEA based on SCN5A (Hsa)
- scn5a.L (sodium channel, voltage gated, type V alpha subunit L homeolog): implicated via orthology, IEA based on SCN5A (Hsa)

Disease: progressive familial heart block type IA
A progressive familial heart block characterized by autosomal dominant inheritance of cardiac bundle branch disorder that may progress to complete heart block that has material basis in mutation in the SCN5A gene on chromosome 3p21.
Identifier: DOID:0111074
Synonyms: PCCD; PFHB1A; PFHBIA; PROGRESSIVE FAMILIAL HEART BLOCK, TYPE 1A
Parent terms: is a autosomal dominant disease; is a Bundle-Branch Block; is a Progressive Familial Heart Block Type I
